beta-lactamase activity
Mus musculus, Gene Ontology annotations

Catalysis of the reaction: a beta-lactam + H2O = a substituted beta-amino acid.

Identifier: GO:0008800
Parent terms: is a hydrolase activity, acting on carbon-nitrogen (but not peptide) bonds, in cyclic amides
Aspect: molecular function
Evidence codes: IDA direct assay; IEA electronic annotation; ISO sequence orthology; ISS sequence or structural similarity

Genes annotated directly (4):
- Dclre1a (DNA cross-link repair 1A): enables, IEA; ISS; ISO
- Dclre1b (DNA cross-link repair 1B): enables, IEA; ISS; ISO
- Dpep1 (dipeptidase 1): enables, IDA PMID:12738806; IEA; ISO
- Mblac2 (metallo-beta-lactamase domain containing 2): enables, IEA; ISS; ISO
